Organism: Homo sapiens
Source: ChEA3 tissue library, circulatory
Content: genes co-expressed with the factor in samples of this tissue

Co-expressed genes (299):
RP11-453E17.3, RPS9P1, CETN4P, RP11-27I1.4, SMAD3, AFP, WDR88, RP11-359E7.3, TFG, ASB1, DPY19L2P5, ALDH1A3, DRP2, RP11-677M14.5, MICAL2, FAM163A, ARF4, RP11-730A19.9, SOAT2, NMNAT2, UBE2Z, SRPRA, RP11-242D8.2, ALOXE3, STBD1,
BRSK1, PRPS1P2, RTL3, TFE3, BCL2L2, RP11-8H2.1, RP11-564P9.1, MYADM, RIPK2, TMEM171, KCNE5, LIF, PAPSS2, RP11-29H23.5, RP11-153F5.3, MAPRE3, RP5-1142J19.2, PAPPA, NIPAL1, GYS1, C12orf75, POU2F2, PIP5K1A, SEC14L2, PARP3,
COTL1, BCL9L, KDELR3, USB1, PCYT1A, KCTD5, SPATA9, ARHGAP1, SLC7A1, RP11-195C7.3, KRABD1, BTN2A1, MAGEE1, CD200, PI4K2A, DRD2, RGS4, RP11-240B13.2, TPBG, CSF3, TSLIG3A, LOX, GARS1, RP11-673E1.3, CXCL1,
RTN4, GFPT2, TEX261, LASP1, TSG101, C11orf24, HCG9P5, LHFPL1, TNFRSF12A, ANXA5, PEX19, AC073415.2, ULBP2, EBLN1, RP11-73M18.2, SLC35C1, OR4A49P, RP4-657E11.10, CDH10, FOXD1, RAB3A, GBF1, RAD23B, C6orf58, PSME3,
ATIC, SNX7, KIFBP, FBXW11P1, FCRLB, FGF5, RNASE7, NECAP1, CACNG7, LDHA, HCG4, ZDHHC9, YKT6, NOL6, STC2, RRAS2, GUCY2F, GYPE, RP11-50E11.2, RP11-51F16.9, FAM90A2P, OR6E1P, SORBS3, WNK4, CCDC89,
SYDE1, ARR3, SRM, DCC, FERMT1, RP11-163O19.8, WSB2, GDI1, PEA15, UXS1, KRT79, ATXN10, TSACC, SERPINI1, RTL9, CDC16, PCDHGA12, CH17-78J1.1, C22orf46P, GMPPA, PDPK1, TCTA, NUS1, TXNDC11, ADORA2B,
PRKCD, CNTNAP1, MCFD2, SELENOT, SNX24, RP11-611L7.2, CKAP4, TRGV7, PLEKHN1, EMP3, NR1D1, FCRLA, TTC41P, NUPR2, MFAP5, OR2AG2, ALDOA, MMP14, PDC, POFUT1, TMED6, AC010091.1, FXYD5, AP000351.3, ADAMTS12,
ABITRAM, PPP1R11, GSTT2B, REN, CDH6, ACTBL2, SEC24D, SPRYD7, TFPI2, ASPH, SOX30, GPR150, SEC23B, DNAAF8, ZNF239, CYB5R2, GLIPR1, FGF2, QSOX2, DERL1, CLEC11A, ADGRF4, GLI2, METAP1, SACK1G,
SH3BP1, ZNF804A, DRAP1, GARIN1B, CALU, ERGIC1, CDRT15, ARSK, RP11-427P5.3, RP11-340E6.1, GORASP2, BET1L, CACNG8, RUSC2, NXNP1, LARP6, RP11-403F21.4, ENO2, ASPHD1, CXCL6, ABI3BP, NCEH1, AC007228.8, MRPL3, ASCC2,
CHAMP1, FOSL1, CREB3L1, UROS, M1AP, GRIN2D, CDK20, PPP1R18, JKAMP, SIGMAR1, EPDR1, RSU1, COPS7A, KDELR1, PGRMC1, SUPT6H, ZNF175, CAP1, LYG2, CBR1, RTL8C, TADA3, SIPA1L1, TRIM6, YARS1,
NOXRED1, CCDC192, MBTPS2, CTB-60B18.22, PRKCG, ATG13, FNDC7, ITM2C, WT1, HGD, ISCA1P4, SPRED2, MAGEB6, ZNF474, ADK, RP11-242D8.3, SLC25A43, AC068279.3, NPTN, CFAP99, RP11-404P21.8, FUBP3, ICAM1, RP11-685B14.3, ZP1,
NRDC, STAMBP, MYDGF, AC009237.17, AC009238.7, ANXA7, ACOX2, IGFBP6, DCT, CCL27, TPD52L2, RP11-369J21.13, RRAGA, S100A11, PAQR9, RP11-27I1.6, CAPN5, BDKRB1, MAP2K1, RASSF1, ST3GAL1, AC009237.11, GPR176, SPMIP6

Transcription factor: DUX4 (double homeobox 4)
